microRNA set: DGKD
Species: Homo sapiens
Database: miEAA, NPInter mature

microRNAs (11):
hsa-miR-106b-3p, hsa-miR-1197, hsa-miR-1291, hsa-miR-29a-3p, hsa-miR-29b-2-5p, hsa-miR-29c-3p, hsa-miR-3137, hsa-miR-590-3p, hsa-miR-640, hsa-miR-663b, hsa-miR-877-3p
